microRNA set: activation of transmembrane receptor protein tyrosine kinase activity (GO:0007171)
Species: Rattus norvegicus
Database: miEAA, GO Annotations indirect mature

microRNAs (1):
rno-miR-21-5p
